Favism
Homo sapiens, Harmonizome dataset DisGeNET Gene-Disease Associations

Link: https://www.disgenet.org/browser/0/1/0/C0015702
Set type: disease
Association: gene-disease associations curated from genetic association studies
Measurement: genetic association by data aggregation from genome-wide association and other genetic association studies

Genes (10):
MTHFR, NDUFAB1, BRCA2, ALDH9A1, FANCD2, PSEN1, DECR1, CRYZ, ACP1, G6PD
